Gene list: purine
Species: Homo sapiens
Database: Harmonizome dataset GeneRIF Biological Term Annotations
Description: A heterobicyclic aromatic organic compound comprising a pyrimidine ring fused to an imidazole ring; the parent compound of the purines. (Chemical Entities of Biological Interest Ontology, CHEBI_35584)
Set type: biological term
Association: gene-biological term associations from literature-supported statements describing functions of genes
Measurement: association by literature curation

Genes (35):
- SLC28A3 (solute carrier family 28 member 3)
- CD40LG (CD40 ligand)
- UCP3 (uncoupling protein 3)
- JUN (Jun proto-oncogene, AP-1 transcription factor subunit)
- MTHFR (methylenetetrahydrofolate reductase)
- POLH (DNA polymerase eta)
- HPRT1 (hypoxanthine phosphoribosyltransferase 1)
- TYMP (thymidine phosphorylase)
- MPG (N-methylpurine DNA glycosylase)
- PITPNM1 (phosphatidylinositol transfer protein membrane associated 1)
- TNF (tumor necrosis factor)
- AKT1 (AKT serine/threonine kinase 1)
- RUNX1 (RUNX family transcription factor 1)
- XDH (xanthine dehydrogenase)
- ETV6 (ETS variant transcription factor 6)
- MAPDA (N6-Methyl-AMP deaminase)
- NTHL1 (nth like DNA glycosylase 1)
- IMPDH1 (inosine monophosphate dehydrogenase 1)
- NUDT1 (nudix hydrolase 1)
- ADSL (adenylosuccinate lyase)
- PGK1 (phosphoglycerate kinase 1)
- PRKAA2 (protein kinase AMP-activated catalytic subunit alpha 2)
- ADA (adenosine deaminase)
- FPGT (fucose-1-phosphate guanylyltransferase)
- SLC29A1 (solute carrier family 29 member 1 (Augustine blood group))
- CAV1 (caveolin 1)
- NEIL1 (nei like DNA glycosylase 1)
- PON1 (paraoxonase 1)
- LOC647275
- MIR34A (microRNA 34a)
- PRPS1 (phosphoribosyl pyrophosphate synthetase 1)
- TP53 (tumor protein p53)
- ATM (ATM serine/threonine kinase)
- UCP2 (uncoupling protein 2)
- PNP (purine nucleoside phosphorylase)
